Organism: Mus musculus
Source: DIANA-TarBase v9

Targets supported by HITS-CLIP (4):
- Ccne2 (cyclin E2)
- Midn (midnolin)
- Utp15 (UTP15 small subunit processome component)
- Rdx (radixin)

microRNA: mmu-miR-2183
